Gene set: Hippocampal formation
Species: Mus musculus (genes given as human orthologs)
Database: Harmonizome dataset Allen Brain Atlas Adult Mouse Brain Tissue Gene Expression Profiles
Description: Hippocampus (proper) plus dentate gyrus and subiculum[definition derived from NIF comments and ontology alignment]. (Uber Anatomy Ontology, UBERON_0002421)
Set type: tissue
Association: gene-tissue associations by differential expression of gene across tissues
Measurement: gene expression by in situ hybridization

High expression (173):
PCGF6, CAMKK1, ELK1, RPL22, TNRC6C, IL1R1, SLC9A2, PPFIA2, GPR161, SPINK8, GRIN2A, CHRD, IQGAP2, FIBCD1, EHD3, EPHA7, LATS2, NMT1, AKT3, CTTN, ARL15, HEBP1, RLF, SIPA1L3, QRICH1,
SLC26A4, DHX33, SLC4A7, NR3C2, KCNJ6, ROGDI, MMD2, SPNS2, ARHGAP39, MFAP3, MAPK7, CRLF1, LCT, CSTF2T, TAOK1, FYN, RAB3IP, SLC36A2, PKP2, KLK8, RCHY1, PCDH20, ARPC5, CLOCK, CCBE1,
DOCK4, CDH9, CPOX, SH3BP5, KCTD4, SKIC8, CACNG8, RAB8B, ORAI2, MINDY3, TFIP11, GABRB3, SERTM1, KSR1, FLAD1, TNFRSF25, ARHGEF26, GABRA5, NEUROD6, RBM22, ELFN2, ABCE1, RGS14, DDHD2, BTBD9,
GNG10, ZBTB16, SH3GL1, CLVS2, NBEA, ABI1, COX20, PRKAG2, STIM2, TASOR, ERN2, AK4, NSMCE3, TIPE3, FBXO34, FOXG1, TDO2, ABHD17C, SLC39A6, PORCN, GALNT17, TLE1, MPV17, FAM220A, PDE11A,
MTMR1, TOMM34, RIPOR1, COQ8A, DSP, ENTREP2, ZDHHC23, CCDC85A, BRD9, DIO3, GLIS3, SLIT3, FAAH, SORBS1, PTPRG, PABPC1, RRAS2, AK5, WASF1, SEMA3E, RNF10, C2CD5, ZNF277, CD40, NFIB,
CBLB, PRRC1, UNC5A, EPHA4, LRRN2, TSPAN13, TGFB2, CLSTN2, MICAL2, NR4A3, FOXK1, BRAF, GSE1, CNKSR2, DIMT1, PYGO1, ACTR3, PLPPR4, SMAD3, NRP1, PLEKHA2, SSTR4, SLC44A5, GALNT18, HNRNPAB,
CDC42SE2, ZER1, SPATA2, RAPGEF2, ZEB2, LGI1, KLF13, SERBP1, TPM3, KPNA3, HDAC1, RPL7, CPSF6, ADCY9, SEPTIN9, SMOC2, PIP5K1B, KCTD6, GNAQ, SNRNP40, DSCAML1, RAP2A, HTR4

Low expression (144):
- MMP1 (matrix metallopeptidase 1)
- SPRYD7 (SPRY domain containing 7)
- PBK (PDZ binding kinase)
- CCL1 (C-C motif chemokine ligand 1)
- TAS2R41 (taste 2 receptor member 41)
- GABRR1 (gamma-aminobutyric acid type A receptor subunit rho1)
- RORC (RAR related orphan receptor C)
- MAPK12 (mitogen-activated protein kinase 12)
- CLDN7 (claudin 7)
- ITPR3 (inositol 1,4,5-trisphosphate receptor type 3)
- FRS3 (fibroblast growth factor receptor substrate 3)
- UTS2 (urotensin 2)
- SLCO1B3 (solute carrier organic anion transporter family member 1B3)
- SLC5A12 (solute carrier family 5 member 12)
- ERICH1 (glutamate rich 1)
- LIPT1 (lipoyltransferase 1)
- AANAT (aralkylamine N-acetyltransferase)
- GHRH (growth hormone releasing hormone)
- CD48 (CD48 molecule)
- OGFOD3 (2-oxoglutarate and iron dependent oxygenase domain containing 3)
- ANKFN1 (ankyrin repeat and fibronectin type III domain containing 1)
- IRAK3 (interleukin 1 receptor associated kinase 3)
- GPR55 (G protein-coupled receptor 55)
- TCF21 (transcription factor 21)
- PRPS1L1 (phosphoribosyl pyrophosphate synthetase 1 like 1)
- BAIAP2L2 (BAR/IMD domain containing adaptor protein 2 like 2)
- SLC10A2 (solute carrier family 10 member 2)
- P2RY14 (purinergic receptor P2Y14)
- GIPC2 (GIPC PDZ domain containing family member 2)
- OR4K1 (olfactory receptor family 4 subfamily K member 1)
- BCL2 (BCL2 apoptosis regulator)
- GPR153 (G protein-coupled receptor 153)
- ZNF516 (zinc finger protein 516)
- DYNLT5 (dynein light chain Tctex-type family member 5)
- HHATL (hedgehog acyltransferase like)
- WDFY4 (WDFY family member 4)
- MRGPRD (MAS related GPR family member D)
- SLC45A2 (solute carrier family 45 member 2)
- EPO (erythropoietin)
- RINL (Ras and Rab interactor like)
- MMP20 (matrix metallopeptidase 20)
- GSTCD (glutathione S-transferase C-terminal domain containing)
- IL1B (interleukin 1 beta)
- BMX (BMX non-receptor tyrosine kinase)
- OR7C1 (olfactory receptor family 7 subfamily C member 1)
- RMDN2 (regulator of microtubule dynamics 2)
- OTOP3 (otopetrin 3)
- ZNF503 (zinc finger protein 503)
- TFPI2 (tissue factor pathway inhibitor 2)
- KLHL25 (kelch like family member 25)
- FAM151B (family with sequence similarity 151 member B)
- GRIA4 (glutamate ionotropic receptor AMPA type subunit 4)
- EHF (ETS homologous factor)
- SLC40A1 (solute carrier family 40 member 1)
- MEFV (MEFV innate immunity regulator, pyrin)
- MICAL3 (microtubule associated monooxygenase, calponin and LIM domain containing 3)
- NINJ2 (ninjurin 2)
- TRPM1 (transient receptor potential cation channel subfamily M member 1)
- FBXO3 (F-box protein 3)
- SAMD3 (sterile alpha motif domain containing 3)
- ABCC12 (ATP binding cassette subfamily C member 12)
- EGF (epidermal growth factor)
- TMEM45A (transmembrane protein 45A)
- NCAPG2 (non-SMC condensin II complex subunit G2)
- ELAPOR2 (endosome-lysosome associated apoptosis and autophagy regulator family member 2)
- DNAI7 (dynein axonemal intermediate chain 7)
- ASB12 (ankyrin repeat and SOCS box containing 12)
- MARVELD3 (MARVEL domain containing 3)
- TPH1 (tryptophan hydroxylase 1)
- CCNO (cyclin O)
- UGT1A4 (UDP glucuronosyltransferase family 1 member A4)
- EPHX3 (epoxide hydrolase 3)
- POC1B (POC1 centriolar protein B)
- MTAP (methylthioadenosine phosphorylase)
- GALNT12 (polypeptide N-acetylgalactosaminyltransferase 12)
- SYCP3 (synaptonemal complex protein 3)
- LRRC8A (leucine rich repeat containing 8 VRAC subunit A)
- PAIP2B (poly(A) binding protein interacting protein 2B)
- RNF152 (ring finger protein 152)
- FERMT3 (FERM domain containing kindlin 3)
- PLD1 (phospholipase D1)
- XPNPEP2 (X-prolyl aminopeptidase 2)
- GLB1L (galactosidase beta 1 like)
- NHERF2 (NHERF family PDZ scaffold protein 2)
- RASA4 (RAS p21 protein activator 4)
- SCAPER (S-phase cyclin A associated protein in the ER)
- TRIM50 (tripartite motif containing 50)
- LPIN1 (lipin 1)
- SNAPC2 (small nuclear RNA activating complex polypeptide 2)
- ADAMTS10 (ADAM metallopeptidase with thrombospondin type 1 motif 10)
- KCNT1 (potassium sodium-activated channel subfamily T member 1)
- BHMT2 (betaine--homocysteine S-methyltransferase 2)
- OTX1 (orthodenticle homeobox 1)
- MSL1 (MSL complex subunit 1)
- GPR156 (G protein-coupled receptor 156)
- BLVRA (biliverdin reductase A)
- PPP1R3A (protein phosphatase 1 regulatory subunit 3A)
- IMMP2L (inner mitochondrial membrane peptidase subunit 2)
- HOXC6 (homeobox C6)
- ACMSD (aminocarboxymuconate semialdehyde decarboxylase)
- SLC22A16 (solute carrier family 22 member 16)
- PPP3R2 (protein phosphatase 3 regulatory subunit B, beta)
- BIRC3 (baculoviral IAP repeat containing 3)
- FKBP6 (FKBP prolyl isomerase family member 6 (inactive))
- SLC8A3 (solute carrier family 8 member A3)
- KANK3 (KN motif and ankyrin repeat domains 3)
- ZNF384 (zinc finger protein 384)
- UXT (ubiquitously expressed prefoldin like chaperone)
- GMNN (geminin DNA replication inhibitor)
- SESN3 (sestrin 3)
- GNAT2 (G protein subunit alpha transducin 2)
- ADORA3 (adenosine A3 receptor)
- KCNH2 (potassium voltage-gated channel subfamily H member 2)
- FNDC11 (fibronectin type III domain containing 11)
- OR2T6 (olfactory receptor family 2 subfamily T member 6)
- ARHGEF15 (Rho guanine nucleotide exchange factor 15)
- SACK1E (scaffolding CK1 anchoring protein E)
- MYO10 (myosin X)
- RTL8B (retrotransposon Gag like 8B)
- MLANA (melan-A)
- ART3 (ADP-ribosyltransferase 3 (inactive))
- MAPK6 (mitogen-activated protein kinase 6)
- DMRT3 (doublesex and mab-3 related transcription factor 3)
- APC2 (APC regulator of Wnt signaling pathway 2)
- HMGCLL1 (3-hydroxy-3-methylglutaryl-CoA lyase like 1)
- MGST2 (microsomal glutathione S-transferase 2)
- TUT4 (terminal uridylyl transferase 4)
- TMEM41B (transmembrane protein 41B)
- NPC1L1 (NPC1 like intracellular cholesterol transporter 1)
- SNX8 (sorting nexin 8)
- CDHR3 (cadherin related family member 3)
- C1orf146 (chromosome 1 open reading frame 146)
- EPB41L3 (erythrocyte membrane protein band 4.1 like 3)
- CACNA2D2 (calcium voltage-gated channel auxiliary subunit alpha2delta 2)
- RAD51C (RAD51 paralog C)
- FAM209B (family with sequence similarity 209 member B)
- KREMEN2 (kringle containing transmembrane protein 2)
- HOXD10 (homeobox D10)
- TAS2R60 (taste 2 receptor member 60)
- NFKB2 (nuclear factor kappa B subunit 2)
- TBC1D4 (TBC1 domain family member 4)
- CCR2 (C-C motif chemokine receptor 2)
- NOVA1 (NOVA alternative splicing regulator 1)
- CRISP2 (cysteine rich secretory protein 2)
